DNTTIP1
Homo sapiens, miEAA, NPInter mature

microRNAs (5):
hsa-miR-27b-3p, hsa-miR-3167, hsa-miR-760, hsa-miR-876-5p, hsa-miR-9-5p
